# ubiquitin-dependent protein catabolic process

Organism: Canis lupus familiaris
Source: Gene Ontology annotations
Aspect: biological process
Evidence codes: IBA biological aspect of ancestor; IEA electronic annotation

The chemical reactions and pathways resulting in the breakdown of a protein or peptide by hydrolysis of its peptide bonds, initiated by the covalent attachment of a ubiquitin group, or multiple ubiquitin groups, to the protein.

Genes annotated directly: involved in, IEA (173):
A0A8I3MY25, A0A8I3N4V5, A0A8I3NC61, A0A8I3NL47, A0A8I3NY25, A0A8I3P1G9, A0A8I3P4P9, A0A8I3PKY7, A0A8I3PWU4, A0A8I3PX29, A0A8I3RWS2, ARIH2, ARRDC1, ASB1, BAG6, BAP1, BFAR, CACUL1, CBL, CBLC, CUL1, CUL2, CUL3, CUL4A, CUL4B,
CUL5, CYLD, DCST1, DDB1, DTL, DTX3L, EDEM1, FBXL14, FBXO10, FBXO11, FBXO45, FBXO6, FBXO7, FBXW8, FEM1A, FEM1C, GET4, HACE1, HECTD1, HERC2, ISG15, ITCH, KEAP1, KLF1, KLHL15,
KLHL22, KLHL35, KLHL8, LOC100686569, LOC102152879, LOC111090648, LOC119868768, LOC119868778, LOC119868881, LOC119869165, LOC119869187, LOC119874734, LOC119877067, LOC119878356, LOC119878383, LOC119878700, LOC119878915, LOC119879604, MAGEF1, MIB1, MIB2, MKRN2, NPLOC4, NTAN1, NUB1,
OS9, PJA1, PSMA1, PSMA2, PSMA3, PSMA4, PSMA5, PSMA7, PSMA8, PSMC2, PSMF1, RCHY1, RNF122, RNF123, RNF146, RNF166, RNF168, RNF20, SIAH1, SIAH2, SIAH3, SKP1, SMURF1, SMURF2, SPSB1,
SPSB2, SPSB3, SPSB4, STUB1, TMEM129, TOLLIP, TOPORS, TRIM25, TRIM32, TRIP12, UBA1, UBA6, UBE2B, UBE2J2, UBE3A, UBE3B, UBE4B, UBL4A, UBL7, UBQLN1, UBR3, UBR4, UCHL1, UCHL3, UCHL5,
UFD1, UHRF1, USP1, USP10, USP11, USP12, USP13, USP14, USP15, USP16, USP18, USP19, USP2, USP20, USP21, USP22, USP24, USP25, USP26, USP28, USP3, USP30, USP31, USP32, USP33,
USP34, USP35, USP36, USP38, USP4, USP40, USP42, USP43, USP44, USP46, USP47, USP48, USP49, USP5, USP50, USP53, USP54, USP7, USP8, USPL1, WDR81, WWP1, WWP2

Genes annotated directly: involved in, IBA (24):
- A0A8I3N4L9
- A0A8I3N8B9
- A0A8I3P206
- A0A8I3PBI6
- A0A8I3PFH5
- A0A8I3PZ48
- A0A8I3S0P7
- A0A8I3S4N0
- ANAPC11 (anaphase promoting complex subunit 11)
- ANKIB1 (ankyrin repeat and IBR domain containing 1)
- ARIH1 (ariadne RBR E3 ubiquitin protein ligase 1)
- CDC34 (cell division cycle 34, ubiqiutin conjugating enzyme)
- LOC102155658 (ubiquitin-conjugating enzyme E2 L3-like)
- RNF111 (ring finger protein 111)
- RNF144A (ring finger protein 144A)
- RNF151 (ring finger protein 151)
- RNF19A (ring finger protein 19A, RBR E3 ubiquitin protein ligase)
- RNF217 (ring finger protein 217)
- RNF7 (ring finger protein 7)
- UBE2D2 (ubiquitin conjugating enzyme E2 D2)
- UBE2H (ubiquitin conjugating enzyme E2 H)
- UBE2L3 (ubiquitin conjugating enzyme E2 L3)
- UBE2R2 (ubiquitin conjugating enzyme E2 R2)
- UBE2S (ubiquitin conjugating enzyme E2 S)

Genes annotated directly: involved in, IBA; IEA (55):
RNF114, CNOT4, LOC119868770, KCTD6, HUWE1, HERC3, RC3H1, RC3H2, KLHL25, PSMD13, UBE3C, RNF11, HERPUD1, NDFIP2, HERC4, UBQLN4, LOC119868744, LOC491808, MDM2, RNF144B, TTC3, HECW2, RNF14, KCTD21, ENC1,
UBE2D1, RNF43, NEDD4L, AREL1, A0A8I3PSF2, RNF6, LNX1, PRKN, MYLIP, RNF130, RNF25, NDFIP1, RNF167, CUL7, UBQLN3, HERC5, A0A8I3S294, RBBP6, COPS3, RLIM, HERC6, ZNRF3, RNF125, AMFR, RNF213,
NEDD4, CHFR, PSMD11, PSMD3, HECW1

Genes annotated directly: involved in, IEA; IBA (6):
- A0A8I3PAZ5
- CUL9 (cullin 9)
- ELOC (elongin C)
- RNF5 (ring finger protein 5)
- TRPC4AP (transient receptor potential cation channel subfamily C member 4 associated protein)
- UBE4A (ubiquitination factor E4A)

Further genes annotated to more specific terms (243):
CHMP7, CHMP3, FBXL13, TRIM2, PSMB7, STAM, DCAF13, PSMB6, HECTD3, FBXW11, SHARPIN, RMND5B, PLAA, PSMD7, ARMC8, MARCHF6, ANAPC13, PSMC1, KLHL6, PSMD4, CDC20, CHMP2B, CHMP4A, KLHL18, KLHL21,
BIRC2, KBTBD2, TRIM71, ELOB, ASCC2, SPOPL, ANKRD9, KLHDC10, FBXL2, LOC102153893, SYVN1, A0A8I3PDH7, FBXO38, FBXO39, DDIT3, NSFL1C, KLHDC2, ANAPC16, PSMB5, LOC102154185, VPS37A, UBR1, UBXN11, SNF8, RBCK1,
ANAPC1, COP1, TBX21, SMAD6, FBXO2, RANBP10, LTN1, WDR26, PRAME, FBXO36, ASB2, ZFAND2B, ASB16, CCNF, MAEA, KIF14, NHLRC1, NCCRP1, BTRC, UBR5, UBAP1, KLHL36, TNFAIP1, PSMB4, CDC27,
NEMF, FBXO46, DTX2, GID8, A0A8I3MRH1, RAD23A, CRBN, ECRG4, PSMB2, KLHDC1, UBE2U, CDC23, KLHL32, FBXO42, FBXL7, PSMB3, FBXW4, ANAPC2, VPS25, A0A8I3PJW0, RAB40B, PELI1, KCTD10, KLHL2, LOC119865231,
FBXL12, FBXW5, AMBRA1, OTUD7B, TNFAIP3, KCTD13, SPOP, RANBP9, TRIM45, PSMB8, KCMF1, ZNRF2, APPBP2, PSMD1, PCNP, UBR2, PSMD2, CTNNB1, KCTD17, DTX1, KBTBD8, FBXO48, AFG2B, FBXO27, ANAPC4,
SOCS7, DCAF11, RAD23B, PSMC4, FBXL22, ASB7, ANAPC7, KLHL10, RNF181, FBXO31, GSK3A, KLHL30, RNF10, UBE2C, A0A8I3NFQ4, ZFAND2A, LOC119877539, ERCC8, RMND5A, VPS4A, KLHL38, CHMP4C, VPS28, TRIM3, RNF24,
KLHL29, KLHL24, UBXN2B, FAF2, KBTBD12, ANAPC5, KLHL7, ARRB2, TSG101, CLOCK, KBTBD6, CHMP1A, A0A8I3PTK5, FBXL17, VPS37D, FBXL8, FZR1, FEM1B, ZRANB1, VHL, AMN1, CHMP2A, UBE3D, KCTD5, FBXL19,
UBAP1L, ZNF574, RNF186, PSMC5, OTUD7A, LOC119877792, FBXL3, VPS37C, ASB9, FBXL16, A0A8I3MFE6, A0A8I3S7E8, KLHL40, FBXO9, LOC100856010, FBXO4, PSMD6, KLHL4, CDC26, RNF145, FBXO3, RNF4, VPS36, FBXL15, PTPN23,
FBXL18, KLHL17, RNF216, DTX4, MTA1, KLHL20, CDC16, FBXW7, ANAPC10, ASCC3, VCP, RNF139, FBXL6, FBXO28, FBXL20, KLHL41, NHLRC3, DMAC2, A0A8I3P4F1, VPS37B, TRIM28, PSMC3, NFE2L2, ZNRF1, GID4,
KLHL42, KLHL11, FBXL4, RIOK3, RNF34, A0A8I3NCD1, FBXO44, A0A8I3P6M7, SKP2, TRIP4, LOC100687152, FBXL5, DCAF12, FBXO17, CDC20B, PSMD8, PSMB10, KCTD2

Identifier: GO:0006511
Synonyms: ubiquitin-dependent protein breakdown; ubiquitin-dependent protein catabolism; ubiquitin-dependent protein degradation; ubiquitin-dependent proteolysis
Parent terms: is a modification-dependent protein catabolic process
Child terms with annotated genes: proteasome-mediated ubiquitin-dependent protein catabolic process (296); ubiquitin-dependent protein catabolic process via the multivesicular body sorting pathway (24); protein deubiquitination involved in ubiquitin-dependent protein catabolic process (4)
